Organism: Homo sapiens
Source: DISEASES (Jensen lab), experiments channel; confidence from 1 to 5

Genes annotated directly: confidence 1, TIGA (63):
AIRE, ANKMY1, ANO6, AQP12A, AQP12B, ATXN2, B3GNT2, BACH2, CAPN10, CARD9, CCDC187, CD9, CDC37, CUX2, DNLZ, DNMT3L, DUSP28, EDIL3, EFCAB13, ENTR1, FCGR2A, FCGR3A, FDX2, GALC, GATD3,
GJA10, GOT1, GPR35, GPR65, GPSM1, HSPA6, ICAM3, ICOSLG, IL12B, INPP5E, KEAP1, KIF1A, LTBR, LYRM9, NKX2-3, NOS2, NPEPPS, PDE4A, PHETA1, PLEKHG6, PMPCA, PPIF, PWP2, RAVER1, RNPEPL1,
RUNX3, S1PR5, SCNN1A, SEC16A, SH2B3, SLC25A28, SNAPC4, TNFRSF1A, TRAPPC10, TYK2, UBE2E3, ZCCHC24, ZMIZ1

Genes annotated directly: confidence 2, TIGA (34):
RNF39 ZNF75A USP50 INAVA USP8 SHE ERAP1 GPR25 CAMSAP2 HLA-B IL23R POLR1H OR1F1 ZNF200 ZNF263 LNPEP UBE2Q1 C1orf141 MEFV HLA-C CNTNAP2 HLA-A TRPM7 ERAP2 IL12RB2
CAST TIGD7 BRWD1 PPP1R11 IL6R TDRD10 KIF21B OR2C1 PSMG1

Term: ankylosing spondylitis
An arthritis that results in inflammation in the joints of the spine and pelvis. The disease has symptom pain, has symptom stiffness in the spine, has symptom stiffness in the neck, has symptom stiffness in the hips, has symptom stiffness in the jaw and has symptom stiffness in the rib cage.
Identifier: DOID:7147
Synonyms: ankylosing spondylarthritides; ankylosing spondylarthritis; ankylosing spondyloarthritides; ankylosing spondyloarthritis; Bechterew's disease; Bechterew Disease
Parent terms: is a autoimmune disease of musculoskeletal system; is a ankylosis; is a primary immunodeficiency disease; is a spondylitis; is a arthritis
